GO term: regulation of mitochondrial fission
Species: Homo sapiens
Database: Gene Ontology annotations
Description: Any process that modulates the rate, frequency or extent of mitochondrial fission. Mitochondrial fission is the division of a mitochondrion within a cell to form two or more separate mitochondrial compartments.
Identifier: GO:0090140
Synonyms: regulation of mitochondrial division
Parent terms: is a regulation of mitochondrion organization; is a regulation of anatomical structure morphogenesis
Regulates: regulates mitochondrial fission
Child terms with annotated genes: positive regulation of mitochondrial fission (23); negative regulation of mitochondrial fission (5)
Aspect: biological process
Evidence codes: IBA biological aspect of ancestor; IC inferred by curator; IEA electronic annotation; IMP mutant phenotype; TAS traceable author statement

Genes annotated directly (8):
- CYRIB (CYFIP related Rac1 interactor B): involved in, IMP PMID:29059164; IEA
- INF2 (inverted formin 2): acts upstream of or within, IMP PMID:23349293
- LRRK2 (leucine rich repeat kinase 2): involved in, TAS PMID:24252804
- MAPT (microtubule associated protein tau): involved in, IC (has input DNM1L) PMID:22367970
- MARCHF5 (membrane associated ring-CH-type finger 5): involved in, IMP PMID:16874301; IMP PMID:17606867; IBA
- MYO19 (myosin XIX): involved in, IMP PMID:25447992
- STAT2 (signal transducer and activator of transcription 2): involved in, IMP PMID:26122121
- TMEM135 (transmembrane protein 135): involved in, IEA

Further genes annotated to more specific terms (24):
- A0ABJ7H8I7
- AURKA (aurora kinase A)
- BNIP3 (BCL2 interacting protein 3)
- C11orf65 (chromosome 11 open reading frame 65)
- DCN (decorin)
- DDHD1 (DDHD domain containing 1)
- DNM1L (dynamin 1L)
- FIS1 (fission, mitochondrial 1)
- IRGM (immunity related GTPase M)
- KDR (kinase insert domain receptor)
- MCU (mitochondrial calcium uniporter)
- MFF (mitochondrial fission factor)
- MIEF1 (mitochondrial elongation factor 1)
- MIEF2 (mitochondrial elongation factor 2)
- MISO1 (mitochondrial inner membrane subdomain organizer 1)
- MUL1 (mitochondrial E3 ubiquitin protein ligase 1)
- PGAM5 (PGAM family member 5, mitochondrial serine/threonine protein phosphatase)
- PINK1 (PTEN induced kinase 1)
- PPARG (peroxisome proliferator activated receptor gamma)
- PRKN (parkin RBR E3 ubiquitin protein ligase)
- RALA (RAS like proto-oncogene A)
- RALBP1 (ralA binding protein 1)
- SPIRE1 (spire type actin nucleation factor 1)
- VPS35 (VPS35 retromer complex component)
